# regulation of motor neuron axon guidance (GO:1905812)

Organism: Danio rerio
Source: FishEnrichr library GO Biological Process GeneRIF
Set type: genes linked to the term through PubMed papers that mention both

Genes (10):
- 192346
- ccdc80 (coiled-coil domain containing 80)
- cntn2 (contactin 2)
- e2f7 (E2F transcription factor 7)
- hif1ab (hypoxia inducible factor 1 subunit alpha b)
- nrp1a (neuropilin 1a)
- pitpnaa (phosphatidylinositol transfer protein, alpha a)
- plekhh1 (pleckstrin homology, MyTH4 and FERM domain containing H1)
- plxna3 (plexin A3)
- sema3aa (sema domain, immunoglobulin domain (Ig), short basic domain, secreted, (semaphorin) 3Aa)
